microRNA set: SLC35F1
Species: Homo sapiens
Database: miEAA, miRTarBase mature

microRNAs (17):
- hsa-miR-485-5p
- hsa-miR-4768-3p
- hsa-miR-6893-5p
- hsa-miR-4790-3p
- hsa-miR-3650
- hsa-miR-6808-5p
- hsa-miR-665
- hsa-miR-3929
- hsa-miR-4722-5p
- hsa-miR-4649-3p
- hsa-miR-6884-5p
- hsa-miR-1827
- hsa-miR-1257
- hsa-miR-7160-5p
- hsa-let-7b-5p
- hsa-miR-940
- hsa-miR-4478
